FUS3
Saccharomyces cerevisiae, YeastEnrichr library PPI Hubs BioGRID 2018

Set type: interaction partners of the named gene

Genes (126):
- OSW7 (Osw7p)
- PRE10 (proteasome core particle subunit alpha 7)
- MSB3 (Rab GTPase-activating protein MSB3)
- FAR1 (cyclin-dependent protein serine/threonine kinase inhibiting protein FAR1)
- GSR1 (Gsr1p)
- CMS1 (Cms1p)
- TOM71 (protein channel TOM71)
- YBL055C (3'-5'-exodeoxyribonuclease)
- LRS4 (Lrs4p)
- BNI1 (formin BNI1)
- MAK10 (Mak10p)
- PRP6 (U4/U6-U5 snRNP complex subunit PRP6)
- NUP53 (FG-nucleoporin NUP53)
- RPT5 (proteasome regulatory particle base subunit RPT5)
- PAR32 (Par32p)
- YHR214C-C (gag protein)
- YHR131C (uncharacterized protein)
- UTP7 (Utp7p)
- HCR1 (translation initiation factor eIF3 core subunit j)
- MTD1 (methylenetetrahydrofolate dehydrogenase (NAD(+)))
- GLO3 (ADP-ribosylation factor GTPase-activating protein)
- IFM1 (translation initiation factor 2)
- YPL257W-A (gag protein)
- BEM1 (phosphatidylinositol-3-phosphate-binding protein BEM1)
- CDC14 (phosphoprotein phosphatase CDC14)
- SBP1 (Sbp1p)
- EAF7 (Eaf7p)
- RPL25 (60S ribosomal protein uL23 RPL25)
- ARP8 (Arp8p)
- SHE2 (She2p)
- HEL2 (E3 ubiquitin-protein ligase HEL2)
- LEU3 (leucine-responsive transcriptional regulator LEU3)
- PTH2 (aminoacyl-tRNA hydrolase)
- FPR1 (peptidylprolyl isomerase FPR1)
- LSG1 (ribosome biogenesis GTPase LSG1)
- TEF4 (translation elongation factor EF1B gamma)
- TMA22 (Tma22p)
- YPR158C-C (gag protein)
- VPS75 (Vps75p)
- YMR262W (putative endodeoxyribonuclease)
- DOT1 (histone methyltransferase DOT1)
- SUA7 (transcription factor SUA7)
- TRP3 (bifunctional anthranilate synthase/indole-3-glycerol-phosphate synthase)
- SCP160 (Scp160p)
- RML2 (mitochondrial 54S ribosomal protein uL2m RML2)
- GPA2 (guanine nucleotide-binding protein subunit alpha)
- STE12 (homeodomain family transcription factor STE12)
- GPA1 (guanine nucleotide-binding protein subunit alpha)
- ALR1 (Mg(2+) transporter ALR1)
- SSB2 (Hsp70 family ATPase SSB2)
- PTP3 (tyrosine protein phosphatase PTP3)
- BOI1 (Boi1p)
- RGC1 (Rgc1p)
- APM2 (Apm2p)
- BUD27 (prefoldin-like protein)
- MNR2 (putative Mg(2+) transporter MNR2)
- YOL103W-A (gag protein)
- CDC25 (Ras family guanine nucleotide exchange factor CDC25)
- TEC1 (Tec1p)
- MSG5 (tyrosine/serine/threonine protein phosphatase MSG5)
- RNA1 (GTPase-activating protein RNA1)
- FKS1 (1,3-beta-D-glucan synthase)
- CAF20 (Caf20p)
- ADE17 (bifunctional phosphoribosylaminoimidazolecarboxamide formyltransferase/IMP cyclohydrolase ADE17)
- HSC82 (Hsp90 family chaperone HSC82)
- SAS10 (rRNA-processing protein SAS10)
- FUS3 (mitogen-activated serine/threonine-protein kinase FUS3)
- UBP3 (mRNA-binding ubiquitin-specific protease UBP3)
- CST9 (SUMO ligase CST9)
- GAL10 (bifunctional UDP-glucose 4-epimerase/aldose 1-epimerase)
- ARE2 (sterol acyltransferase)
- HSP26 (chaperone protein HSP26)
- HSP60 (chaperone ATPase HSP60)
- FUN19 (Fun19p)
- NAB6 (Nab6p)
- YGR027W-A (gag protein)
- HSP42 (heat shock protein HSP42)
- BDF2 (Bdf2p)
- YNL284C-A (gag protein)
- SCT1 (bifunctional glycerol-3-phosphate/glycerone-phosphate O-acyltransferase SCT1)
- OLE1 (stearoyl-CoA 9-desaturase)
- BOI2 (Boi2p)
- UBP9 (putative ubiquitin-specific protease UBP9)
- MCM3 (MCM DNA helicase complex subunit MCM3)
- NET1 (Net1p)
- UBP10 (ubiquitin-specific protease UBP10)
- RDS2 (gluconeogenesis transcription factor RDS2)
- YPR158W-A (gag protein)
- MCM2 (MCM DNA helicase complex subunit MCM2)
- JJJ1 (Jjj1p)
- NOP53 (Nop53p)
- CMK2 (calmodulin-dependent protein kinase CMK2)
- GIR2 (Gir2p)
- MMS22 (Mms22p)
- RVS167 (amphiphysin)
- CRM1 (exportin CRM1)
- ENT5 (Ent5p)
- TRM1 (tRNA (guanine26-N2)-dimethyltransferase)
- SST2 (GTPase-activating protein SST2)
- YGR237C (uncharacterized protein)
- BCK2 (Bck2p)
- YBR259W (uncharacterized protein)
- LOA1 (lysophosphatidic acid acyltransferase LOA1)
- YDR034C-C (gag protein)
- DIG2 (Dig2p)
- STE7 (mitogen-activated protein kinase kinase STE7)
- RPB2 (DNA-directed RNA polymerase II core subunit RPB2)
- RCK1 (putative serine/threonine protein kinase RCK1)
- RPN11 (proteasome regulatory particle lid subunit RPN11)
- LYS9 (saccharopine dehydrogenase (NADP+, L-glutamate-forming))
- YNL054W-A (gag protein)
- SNF1 (AMP-activated serine/threonine-protein kinase catalytic subunit SNF1)
- PTP1 (tyrosine protein phosphatase PTP1)
- DIG1 (Dig1p)
- STE5 (Ste5p)
- ASK10 (Ask10p)
- STE11 (mitogen-activated protein kinase kinase kinase STE11)
- MPT5 (Mpt5p)
- YML045W-A (gag protein)
- YPR137C-A (gag protein)
- HTA1 (histone H2A)
- MIY3 (Miy3p)
- RGA2 (GTPase-activating protein RGA2)
- PHO86 (Pho86p)
- ADR1 (DNA-binding transcription factor ADR1)
- ELP2 (Elongator subunit ELP2)
